GO term: protein-arginine omega-N asymmetric methyltransferase activity
Species: Gallus gallus
Database: Gene Ontology annotations
Description: Catalysis of the addition of a second methyl group to methylated peptidyl-arginine. Methylation is on the same terminal nitrogen (omega nitrogen) residue that was previously methylated, resulting in asymmetrical peptidyl-N(omega),N(omega)-dimethylated arginine residues.
Identifier: GO:0035242
Synonyms: protein arginine omega-N asymmetric methylase activity; protein arginine omega-N asymmetric methyltransferase activity
Parent terms: is a protein-arginine N-methyltransferase activity
Aspect: molecular function
Evidence codes: IBA biological aspect of ancestor; IEA electronic annotation

Genes annotated directly (3):
- METTL23 (methyltransferase like 23): enables, IEA
- PRMT1 (protein arginine methyltransferase 1): enables, IEA; IBA
- PRMT3 (protein arginine methyltransferase 3): enables, IEA
